vascular endothelial growth factor receptor activity
Xenopus laevis, Gene Ontology annotations

Combining with a vascular endothelial growth factor (VEGF) receptor ligand and transmitting the signal across the plasma membrane to initiate a change in cell activity.

Identifier: GO:0005021
Synonyms: vascular endothelial growth factor E-activated receptor activity; vascular endothelial growth factor-activated receptor activity; VEGF receptor activity; VEGF-activated receptor activity; VEGFR activity
Parent terms: is a transmembrane receptor protein tyrosine kinase activity
Aspect: molecular function
Evidence codes: IEA electronic annotation

Genes annotated directly: enables, IEA (7):
flt1.S, kdr.L, nrp2.L, nrp2.S, nrp1.L, kdr.S, flt1.L
